# regulation of DNA endoreduplication

Organism: Caenorhabditis elegans
Source: Gene Ontology annotations
Aspect: biological process
Evidence codes: IGI genetic interaction

Any process that modulates the frequency, rate or extent of DNA endoreduplication.

Genes annotated directly (2):
- cki-1 (Cyclin-dependent kinase inhibitor 1): involved in, IGI with cki-2, cki-2, cyd-1, cki-2 (occurs in intestinal cell; happens during nematode larval development) PMID:11684669
- cyd-1 (G1/S-specific cyclin-D): involved in, IGI with cki-2, cki-1, cki-2, cki-2 (occurs in intestinal cell; happens during nematode larval development) PMID:11684669

Further genes annotated to more specific terms (4):
lon-1, cdk-4, lin-35, dbl-1

Identifier: GO:0032875
Synonyms: regulation of DNA endoreplication; regulation of DNA re-duplication
Parent terms: is a regulation of cell cycle process; is a regulation of DNA-templated DNA replication
Regulates: regulates DNA endoreduplication
Child terms with annotated genes: negative regulation of DNA endoreduplication (2); positive regulation of DNA endoreduplication (3)
